Disease: cataract 46 juvenile-onset
Species: Mus musculus
Database: Alliance of Genome Resources disease annotations
Description: A cataract that has material basis in homozygous mutation in the LEMD2 gene on chromosome 6p21.
Identifier: DOID:0110243
Synonyms: cataract, Hutterite type; CTRCT46; juvenilae cataract Hutterite type; juvenile cataract, Hutterite type; juvenile-onset cataract-46 with or without arrhythmic cardiomyopathy
Parent terms: is a autosomal recessive disease; is a cataract
Evidence codes: IEA electronic annotation

Associated genes (2):
- Lemd2 (LEM domain containing 2): implicated via orthology, IEA based on LEMD2 (Hsa), lem-2 (Cel)
- Lemd3 (LEM domain containing 3): implicated via orthology, IEA based on lem-2 (Cel)
